Organism: Homo sapiens
Source: Enrichr library Jensen DISEASES
Set type: genes associated with a disease
Resource: http://diseases.jensenlab.org/

Genes (30):
REN ALB BCKDHA SLC22A11 SLC22A13 GPATCH8 SLC22A12 SLC22A8 UMOD OLFML2B SLC2A9 SLC17A1 PRPSAP1 NLRP3 PRPSAP2 G6PC1 HPRT1 SLC22A9 SLC28A2 PRPS1L1 SLC16A9 PFKM SNORD53 CRP SLC22A6
SLC17A3 SLC2A5 XDH ABCG2 PRPS1

Set: Hyperuricemia
